# glutathione transmembrane transporter activity

Organism: Drosophila melanogaster
Source: Gene Ontology annotations
Aspect: molecular function
Evidence codes: ISS sequence or structural similarity

Enables the transfer of glutathione, the tripeptide glutamylcysteinylglycine, from one side of a membrane to the other.

Genes annotated directly (3):
- CG2616 (uncharacterized protein): enables, ISS PMID:37759714
- Shawn (shawn): enables, ISS PMID:37759714
- Tyler (tyler): enables, ISS

Identifier: GO:0034634
Parent terms: is a tripeptide transmembrane transporter activity; is a modified amino acid transmembrane transporter activity; is a sulfur compound transmembrane transporter activity
